RPLQ
Escherichia coli K-12, Enrichr library PPI Hub Proteins

Set type: proteins that physically interact with the named protein or belong to its complex
Resource: http://amp.pharm.mssm.edu/X2K

Genes (139):
- cspI
- wcaK
- waaF
- mutY
- yeeN
- cobB
- pdxK (pyridoxine/pyridoxal/pyridoxamine kinase)
- fkpB
- rpsG
- hyi (hydroxypyruvate isomerase)
- yciH
- hslV
- rutR
- rplD
- yhiN
- narQ
- casB
- yahK
- obgE
- rlmM
- ybeY (endoribonuclease YbeY)
- slyD
- rnk
- hscA
- rpsD
- yebC
- hupB
- rppH
- pmrD
- yceD
- xerD
- rpoE
- rplJ
- alkB (DNA oxidative demethylase)
- wzb
- moaC
- rplA
- yghW
- rluC
- ymgA
- rpmA
- rimO
- rplM
- ygaM
- cho
- priA
- phr
- clpA (ATP-dependent Clp protease ATP-binding subunit ClpA)
- fmt
- dam
- rplS
- ygaV
- rpsE
- ygiC
- tilS
- mtfA
- rpoC
- yfeD
- rplC
- der
- intD
- rnpA
- fimB
- rlmL
- tpiA
- rng
- nrdF
- yegU
- yacL
- rraA
- roxA
- rplB
- lpxH
- ydiE
- msyB
- cca (fused CCA tRNA nucleotidyltransferase/phosphohydrolase)
- waaZ
- yjaG
- argF
- ybcJ
- ybcM
- ybjX
- iscX
- pnp (polynucleotide phosphorylase)
- spoT (bifunctional (p)ppGpp synthase/hydrolase SpoT)
- pssA (phosphatidylserine synthase)
- cspA
- grpE (nucleotide exchange factor GrpE)
- fdhE
- hycI
- rpsP
- rhmD
- selB (selenocysteyl-tRNA-specific translation elongation factor)
- tgt
- ycdY
- deaD
- yihI
- rsmB
- yhbS
- tig
- rlmN
- rluF
- cbrC
- rpsC
- pgsA
- mukB
- upp
- intS
- yjgZ
- yhbY
- hscC
- lpxA
- recG
- SPR
- tcdA
- rpsM
- infA (translation initiation factor IF-1)
- glmU
- yciU
- glcC (DNA-binding transcriptional dual regulator GlcC)
- mutH
- murG
- yfiF
- rplU
- yecF
- rsmE
- rpsA (30S ribosomal subunit protein S1)
- glnA
- rpsR
- alkA
- patZ
- yjhI
- ftsN
- speA
- truB
- greB
- TUF
- era (30S ribosomal subunit maturation GTPase Era)
- mug
